erythrocyte maturation (GO:0043249)
Danio rerio, FishEnrichr library GO Biological Process 2018

Set type: genes annotated to a Gene Ontology biological process

Genes (15):
- adnp2a (ADNP homeobox 2a)
- adnp2b (ADNP homeobox 2b)
- adnpa (activity dependent neuroprotector homeobox a)
- adnpb (activity dependent neuroprotector homeobox b)
- bdh2 (3-hydroxybutyrate dehydrogenase 2)
- eif1axb (eukaryotic translation initiation factor 1A X-linked b)
- fech (ferrochelatase)
- klf3 (KLF transcription factor 3)
- klf6a (KLF transcription factor 6a)
- ptpn9a (protein tyrosine phosphatase non-receptor type 9a)
- rps14 (ribosomal protein S14)
- slc25a37 (solute carrier family 25 member 37)
- slc40a1 (solute carrier family 40 member 1)
- tert (telomerase reverse transcriptase)
- tp53 (tumor protein p53)
